# regulation of cgmp metabolic process

Organism: Homo sapiens
Source: Harmonizome dataset GO Biological Process Annotations 2015
Set type: biological process

Any process that modulates the frequency, rate or extent of the chemical reactions and pathways involving cGMP. (Gene Ontology, GO_0030823)

Genes (27):
- ADORA2B (adenosine A2b receptor)
- AIPL1 (AIP like 1 HSP90 co-chaperone)
- APOE (apolipoprotein E)
- FZD2 (frizzled class receptor 2)
- GUCA1A (guanylate cyclase activator 1A)
- GUCA1B (guanylate cyclase activator 1B)
- GUCA1C (guanylate cyclase activator 1C)
- GUCA2A (guanylate cyclase activator 2A)
- GUCA2B (guanylate cyclase activator 2B)
- GUCY1A1 (guanylate cyclase 1 soluble subunit alpha 1)
- GUCY1A2 (guanylate cyclase 1 soluble subunit alpha 2)
- MTNR1A (melatonin receptor 1A)
- NHERF4 (NHERF family PDZ scaffold protein 4)
- NOS1 (nitric oxide synthase 1)
- NOS2 (nitric oxide synthase 2)
- NOS3 (nitric oxide synthase 3)
- NPPC (natriuretic peptide C)
- NPR1 (natriuretic peptide receptor 1)
- OSTN (osteocrin)
- PDE2A (phosphodiesterase 2A)
- PDE5A (phosphodiesterase 5A)
- PTK2B (protein tyrosine kinase 2 beta)
- RCVRN (recoverin)
- RUNDC3A (RUN domain containing 3A)
- THBS1 (thrombospondin 1)
- VEGFA (vascular endothelial growth factor A)
- WNT5A (Wnt family member 5A)

Link: http://amigo.geneontology.org/amigo/term/GO:0030823
